tRNA export from nucleus
Candida albicans SC5314, Gene Ontology annotations

The directed movement of tRNA from the nucleus to the cytoplasm.

Identifier: GO:0006409
Synonyms: tRNA export from cell nucleus; tRNA export out of nucleus; tRNA transport from nucleus to cytoplasm; tRNA-nucleus export
Parent terms: is a RNA export from nucleus; is a tRNA transport
Child terms with annotated genes: tRNA re-export from nucleus (1)
Aspect: biological process
Evidence codes: IBA biological aspect of ancestor; ISO sequence orthology

Genes annotated directly (3):
- CEX1 (Cex1p): involved in, IBA
- UTP22 (rRNA-processing protein): involved in, IBA
- UTP8 (Utp8p): acts upstream of or within, ISO PMID:19370060

Further genes annotated to more specific terms (1):
- CAALFM_C704200CA (Ran GTPase-binding protein)
